TG(14:1(9Z)/22:2(13Z,16Z)/22:4(7Z,10Z,13Z,16Z))
Homo sapiens, Harmonizome dataset HMDB Metabolites of Enzymes

Link: http://www.hmdb.ca/metabolites/HMDB48198
Set type: metabolite
Association: protein-metabolite associations by manual literature curation
Measurement: association by literature curation

Genes (34):
APOA1, APOA4, APOA5, APOB, APOC3, APOE, CD36, CEL, CES1, CETP, CPT1A, CPT1B, CPT2, DGAT1, DGAT2, LIPA, LIPC, LIPE, LIPF, LIPG, LPL, MGLL, MOGAT1, MOGAT2, MOGAT3,
MTTP, P4HB, PLB1, PNLIP, PNLIPRP1, PNLIPRP2, PNPLA3, PNPLA4, SLC27A1
